Organism: Mus musculus
Source: Mouse Genome Informatics, Mammalian Phenotype annotations of single-gene genotypes

Genes whose perturbation gives this phenotype (50):
- Ccn3 (cellular communication network factor 3): Ccn3<tm1.1Ecan>/Ccn3<tm1.1Ecan> PMID:19934377
- Inpp4b (inositol polyphosphate-4-phosphatase, type II): Inpp4b<tm1.1Jva>/Inpp4b<tm1.1Jva> PMID:21982707
- Ifitm5 (interferon induced transmembrane protein 5): Ifitm5<tm1Pmof>/Ifitm5<tm1Pmof> PMID:28880886
- Nppc (natriuretic peptide type C): Nppc<lbab>/Nppc<lbab> PMID:22271248
- Dpp3 (dipeptidylpeptidase 3): Dpp3<tm1d(EUCOMM)Hmgu>/Dpp3<tm1d(EUCOMM)Hmgu> PMID:31295380
- Mgp (matrix Gla protein): Mgp<tm1Kry>/Mgp<tm1Kry> PMID:23994172
- Akr1a1 (aldo-keto reductase family 1, member A1): Akr1a1<Gt(OST222400)Lex>/Akr1a1<Gt(OST222400)Lex> PMID:20410296
- Id1 (inhibitor of DNA binding 1, HLH protein): Id1<tm1Zhu>/Id1<tm1Zhu> PMID:19956687
- Terc (telomerase RNA component): Terc<tm1Rdp>/Terc<tm1Rdp> PMID:24626990
- Pls3 (plastin 3 (T-isoform)): Pls3<tm1d(EUCOMM)Wtsi>/Pls3<tm1d(EUCOMM)Wtsi> PMID:30204862
- Gas5 (growth arrest specific 5): Gas5<em1Gpt>/Gas5<+> PMID:33006314
- Runx3 (runt related transcription factor 3): Runx3<tm1Yg>/Runx3<tm1Yg> PMID:25605327
- Ano5 (anoctamin 5): Ano5<em1Huyi>/Ano5<em1Huyi> PMID:30712070
- Notch2 (notch 2): Notch2<tm1.1Ecan>/Notch2<+> PMID:26627824
- Abcb4 (ATP-binding cassette, sub-family B member 4): Abcb4<tm1Bor>/Abcb4<tm1Bor> PMID:23545228
- Fblim1 (filamin binding LIM protein 1): Fblim1<tm1.1Chen>/Fblim1<tm1.1Chen> PMID:22556421
- Lifr (LIF receptor alpha): Lifr<tm1Imx>/Lifr<tm1Imx> PMID:7789261
- Prdm5 (PR domain containing 5): Prdm5<Gt(AV0702)Wtsi>/Prdm5<Gt(AV0702)Wtsi> PMID:22589746
- Ctsk (cathepsin K): Ctsk<tm1Ypl>/Ctsk<tm1Ypl> PMID:17210673
- Runx2 (runt related transcription factor 2): Runx2<tm1Hkiy>/Runx2<tm1Hkiy> PMID:25244033
- Naca (nascent polypeptide-associated complex alpha polypeptide): Naca<tm1.1Star>/Naca<tm1.1Star> PMID:19884350
- Nabp2 (nucleic acid binding protein 2): Nabp2<tm1.2Nfel>/Nabp2<tm1.2Nfel> PMID:22940690
- Bmp2 (bone morphogenetic protein 2): Bmp2<tm1(KOMP)Vlcg>/Bmp2<+> PMID:29198724
- Fzd9 (frizzled class receptor 9): Fzd9<tm1Uta>/Fzd9<tm1Uta> PMID:21402791
- Fgfr3 (fibroblast growth factor receptor 3): Fgfr3<tm1Dor>/Fgfr3<tm1Dor> PMID:25852647; Fgfr3<tm1.1(FGFR3*)Ytc>/Fgfr3<tm1.1(FGFR3*)Ytc> PMID:28230213; Fgfr3<tm1.1(FGFR3*)Ytc>/Fgfr3<+> PMID:28230213; 1 more
- Wrn (Werner syndrome RecQ like helicase): Wrn<tm1Lgu>/Wrn<tm1Lgu> PMID:24626990
- Lrp5 (low density lipoprotein receptor-related protein 5): Lrp5<tm1Grw>/Lrp5<tm1Grw> PMID:24225945; Lrp5<tm1Kry>/Lrp5<tm1Kry> PMID:11956231; Lrp5<tm1Kry>/Lrp5<+> PMID:11956231
- Usp1 (ubiquitin specific peptidase 1): Usp1<tm1d(KOMP)Wtsi>/Usp1<tm1d(KOMP)Wtsi> PMID:21925315
- Ifngr1 (interferon gamma receptor 1): Ifngr1<tm1Agt>/Ifngr1<tm1Agt> PMID:21308779
- Col2a1 (collagen, type II, alpha 1): Col2a1<Lpk>/Col2a1<+> PMID:22028304
- Ppard (peroxisome proliferator activator receptor delta): Ppard<tm1Dsvg>/Ppard<tm1Dsvg> PMID:25279796
- Col1a2 (collagen, type I, alpha 2): Col1a2<tm1.1Mcbr>/Col1a2<+> PMID:19594296
- Cebpb (CCAAT/enhancer binding protein beta): Cebpb<tm1Pfj>/Cebpb<tm1Pfj> PMID:19440205
- Atp6v1h (ATPase, H+ transporting, lysosomal V1 subunit H): Atp6v1h<em1Xhd>/Atp6v1h<+> PMID:27924156
- Col1a1 (collagen, type I, alpha 1): Col1a1<M1Jrt>/Col1a1<+> PMID:26277094
- Cldn12 (claudin 12): Cldn12<tm1.1(KOMP)Vlcg>/Cldn12<tm1.1(KOMP)Vlcg> PMID:31511021
- Lif (leukemia inhibitory factor): Lif<tm1Stw>/Lif<tm1Stw> PMID:18548006
- Prkar1a (protein kinase, cAMP dependent regulatory, type I, alpha): Prkar1a<tm1.1Geno>/Prkar1a<+> PMID:27589370
- Slc10a7 (solute carrier family 10 (sodium/bile acid cotransporter family), member 7): Slc10a7<tm1a(EUCOMM)Hmgu>/Slc10a7<tm1a(EUCOMM)Hmgu> PMID:30082715
- Tshr (thyroid stimulating hormone receptor): Tshr<hyt>/Tshr<hyt> PMID:17932107
- Ncoa1 (nuclear receptor coactivator 1): Ncoa1<tm1.1Hkaw>/Ncoa1<tm1.1Hkaw> PMID:15312245
- Slc39a14 (solute carrier family 39 (zinc transporter), member 14): Slc39a14<tm1Thir>/Slc39a14<tm1Thir> PMID:21445361
- Notch3 (notch 3): Notch3<em1Ecan>/Notch3<+> PMID:30042232
- Lmna (lamin A): Lmna<tm1.1Otin>/Lmna<tm1.1Otin> PMID:22030750
- Mmp2 (matrix metallopeptidase 2): Mmp2<tm1Ito>/Mmp2<tm1Ito> PMID:17400654
- Fig4 (FIG4 phosphoinositide 5-phosphatase): Fig4<plt1>/Fig4<plt1> PMID:23623387
- Pax8 (paired box 8): Pax8<tm1Pgr>/Pax8<tm1Pgr> PMID:17932107
- Twsg1 (twisted gastrulation BMP signaling modulator 1): Twsg1<tm1Ecan>/Twsg1<tm1Ecan> PMID:16934545
- Pitx1 (paired-like homeodomain transcription factor 1): Pitx1<tm1Rsd>/Pitx1<+> PMID:21775501
- Fbn1 (fibrillin 1): Fbn1<tm2Rmz>/Fbn1<tm2Rmz> PMID:22374917

Further genes annotated to more specific terms (48):
Clec2d, Evc2, Ppib, Mcph1, Irak3, P3h1, Cldn18, Bbln, Ciita, Tnfsf14, Scube2, Kitl, Mecom, Ror2, Zbtb40, Isg15, Serpinf1, Tmem119, P3h4, Jak1, Hfe, Itln1, Chsy1, Gpr65, Ackr1,
Clec11a, Pdia3, hydro, Gnptab, Bmncr, Tmem178, Idh2, Postn, Fam20c, Inpp5d, Sh3bp2, Adipoq, Ank, Mfap2, Klf10, Wdr4, Tmem263, Mims1, Cst5, Son, Rassf2, Ighm, Wwox

Phenotype: decreased bone volume
reduced amount of space occupied by bone tissue in the skeleton
Identifier: MP:0010876
Synonyms: reduced bone volume
Parent terms: is a abnormal bone volume
Child terms with annotated genes: decreased trabecular bone volume (57); decreased compact bone volume (7)
